FAM20B
Homo sapiens, miEAA, miRTarBase mature

microRNAs (42):
- hsa-miR-218-2-3p
- hsa-miR-515-5p
- hsa-miR-192-5p
- hsa-miR-6512-5p
- hsa-miR-1236-3p
- hsa-miR-758-5p
- hsa-miR-449c-3p
- hsa-let-7d-3p
- hsa-miR-578
- hsa-miR-6890-3p
- hsa-miR-1304-3p
- hsa-miR-6736-3p
- hsa-miR-5580-3p
- hsa-miR-1470
- hsa-miR-519d-5p
- hsa-miR-193a-5p
- hsa-miR-29b-2-5p
- hsa-miR-26a-5p
- hsa-miR-215-5p
- hsa-miR-92a-1-5p
- hsa-miR-6873-3p
- hsa-miR-6515-3p
- hsa-miR-6875-3p
- hsa-miR-5193
- hsa-miR-6787-3p
- hsa-miR-584-5p
- hsa-miR-1281
- hsa-miR-4667-3p
- hsa-miR-193b-3p
- hsa-miR-3156-5p
- hsa-miR-6817-3p
- hsa-miR-21-5p
- hsa-miR-7110-3p
- hsa-miR-6895-3p
- hsa-miR-216a-5p
- hsa-miR-4772-3p
- hsa-miR-519e-5p
- hsa-miR-5695
- hsa-miR-629-3p
- hsa-miR-26b-5p
- hsa-miR-323a-3p
- hsa-miR-642a-5p
